Organism: Rattus norvegicus
Source: miEAA, miRWalk Pathways mature

microRNAs (5):
- rno-miR-30c-5p
- rno-miR-30e-5p
- rno-miR-30b-5p
- rno-miR-30d-5p
- rno-miR-30a-5p

microRNA set: P04392 P53 pathway feedback loops 1
